# Assembly of collagen fibrils and other multimeric structures

Organism: Homo sapiens
Source: Harmonizome dataset Reactome Pathways 2014
Set type: pathway

Genes (54):
BMP1 CD151 COL10A1 COL11A1 COL11A2 COL15A1 COL18A1 COL1A1 COL1A2 COL24A1 COL27A1 COL2A1 COL3A1 COL4A1 COL4A2 COL4A3 COL4A4 COL4A5 COL4A6 COL5A1 COL5A2 COL5A3 COL6A1 COL6A2 COL6A3
COL6A5 COL6A6 COL7A1 COL8A1 COL8A2 CTSB CTSL CTSS CTSV DST ITGA6 ITGB4 LAMA3 LAMB3 LAMC2 LOX LOXL1 LOXL2 LOXL3 LOXL4 MMP13 MMP20 MMP3 MMP7 MMP9
PCOLCE PLEC TLL1 TLL2

Link: http://www.reactome.org/PathwayBrowser/#/R-HSA-2022090
